Gene set: Cholinergic neuron:Undefined
Species: Homo sapiens
Database: Enrichr library CellMarker Augmented 2021
Set type: marker genes of a cell type
Resource: http://biocc.hrbmu.edu.cn/CellMarker/

Genes (100):
- HCN4 (hyperpolarization activated cyclic nucleotide gated potassium channel 4)
- SLC8A2 (solute carrier family 8 member A2)
- GAL3ST3 (galactose-3-O-sulfotransferase 3)
- LY6H (lymphocyte antigen 6 family member H)
- INSM1 (INSM transcriptional repressor 1)
- ZCCHC12 (zinc finger CCHC-type containing 12)
- ADGRA1 (adhesion G protein-coupled receptor A1)
- TMEM151A (transmembrane protein 151A)
- HRH3 (histamine receptor H3)
- SHC2 (SHC adaptor protein 2)
- PRPH (peripherin)
- BTBD17 (BTB domain containing 17)
- STMN2 (stathmin 2)
- XKR7 (XK related 7)
- DUSP15 (dual specificity phosphatase 15)
- ELAVL3 (ELAV like RNA binding protein 3)
- ADCYAP1R1 (ADCYAP receptor type I)
- SCRT1 (scratch family transcriptional repressor 1)
- DRD2 (dopamine receptor D2)
- TMEM229A (transmembrane protein 229A)
- PHOX2B (paired like homeobox 2B)
- APLP1 (amyloid beta precursor like protein 1)
- GDAP1L1 (ganglioside induced differentiation associated protein 1 like 1)
- RGS8 (regulator of G protein signaling 8)
- CACNG5 (calcium voltage-gated channel auxiliary subunit gamma 5)
- RIMBP2 (RIMS binding protein 2)
- ACTL6B (actin like 6B)
- LINGO1 (leucine rich repeat and Ig domain containing 1)
- STMN4 (stathmin 4)
- PCDHA2 (protocadherin alpha 2)
- ASTN1 (astrotactin 1)
- SLC18A3 (solute carrier family 18 member A3)
- SULT4A1 (sulfotransferase family 4A member 1)
- CCDC184 (coiled-coil domain containing 184)
- GAP43 (growth associated protein 43)
- PHF21B (PHD finger protein 21B)
- SYT4 (synaptotagmin 4)
- ZNF423 (zinc finger protein 423)
- KCNQ2 (potassium voltage-gated channel subfamily Q member 2)
- NACAD (NAC alpha domain containing)
- PLPPR5 (phospholipid phosphatase related 5)
- LRRC4B (leucine rich repeat containing 4B)
- CCDC92B (coiled-coil domain containing 92B)
- SNAP91 (synaptosome associated protein 91)
- MAGEL2 (MAGE family member L2)
- LRRTM1 (leucine rich repeat transmembrane neuronal 1)
- NCAN (neurocan)
- SEMA5B (semaphorin 5B)
- CHRNA4 (cholinergic receptor nicotinic alpha 4 subunit)
- SCRT2 (scratch family transcriptional repressor 2)
- NKAIN4 (sodium/potassium transporting ATPase interacting 4)
- INA (internexin neuronal intermediate filament protein alpha)
- DCX (doublecortin)
- PCDH8 (protocadherin 8)
- ACHE (acetylcholinesterase (Yt blood group))
- CALY (calcyon neuron specific vesicular protein)
- PHYHIPL (phytanoyl-CoA 2-hydroxylase interacting protein like)
- FBLL1 (fibrillarin like rRNA 2'-O-methyltransferase 1)
- SPSB4 (splA/ryanodine receptor domain and SOCS box containing 4)
- KIF1A (kinesin family member 1A)
- CLVS2 (clavesin 2)
- CELF3 (CUGBP Elav-like family member 3)
- TUBB2B (tubulin beta 2B class IIb)
- MSI1 (musashi RNA binding protein 1)
- SST (somatostatin)
- ST8SIA2 (ST8 alpha-N-acetyl-neuraminide alpha-2,8-sialyltransferase 2)
- KLHDC8A (kelch domain containing 8A)
- KCNC1 (potassium voltage-gated channel subfamily C member 1)
- CAMKV (CaM kinase like vesicle associated)
- CHAT (choline O-acetyltransferase)
- CNTFR (ciliary neurotrophic factor receptor)
- NEFM (neurofilament medium chain)
- KCNIP1 (potassium voltage-gated channel interacting protein 1)
- CACNA1B (calcium voltage-gated channel subunit alpha1 B)
- TRAPPC13P1 (trafficking protein particle complex 13 pseudogene 1)
- C2CD4C (C2 calcium dependent domain containing 4C)
- DUSP26 (dual specificity phosphatase 26)
- ARHGAP36 (Rho GTPase activating protein 36)
- TMEM59L (transmembrane protein 59 like)
- ELAVL4 (ELAV like RNA binding protein 4)
- NRXN2 (neurexin 2)
- CHGA (chromogranin A)
- CTNND2 (catenin delta 2)
- TMEM179 (transmembrane protein 179)
- ASCL1 (achaete-scute family bHLH transcription factor 1)
- CDK5R2 (cyclin dependent kinase 5 regulatory subunit 2)
- MYT1 (myelin transcription factor 1)
- CCDC177 (coiled-coil domain containing 177)
- NYAP1 (neuronal tyrosine phosphorylated phosphoinositide-3-kinase adaptor 1)
- CBLN1 (cerebellin 1 precursor)
- CACNG7 (calcium voltage-gated channel auxiliary subunit gamma 7)
- CRABP1 (cellular retinoic acid binding protein 1)
- EFNA2 (ephrin A2)
- TMEM151B (transmembrane protein 151B)
- OLFM3 (olfactomedin 3)
- NKAIN1 (sodium/potassium transporting ATPase interacting 1)
- DPYSL5 (dihydropyrimidinase like 5)
- TRIM67 (tripartite motif containing 67)
- IGFBPL1 (insulin like growth factor binding protein like 1)
- TTBK1 (tau tubulin kinase 1)
